# telomere organization

Organism: Mus musculus
Source: Gene Ontology annotations
Aspect: biological process
Evidence codes: IEA electronic annotation; IMP mutant phenotype; ISO sequence orthology; ISS sequence or structural similarity

A process that is carried out at the cellular level which results in the assembly, arrangement of constituent parts, or disassembly of telomeres, terminal regions of a linear chromosome that include the telomeric DNA repeats and associated proteins.

Genes annotated directly (2):
- Rad51 (RAD51 recombinase): acts upstream of or within, IMP PMID:22778135
- Zfp524 (zinc finger protein 524): involved in, ISS; IEA; ISO

Further genes annotated to more specific terms (101):
- Zscan4f (zinc finger and SCAN domain containing 4F)
- Shld2 (shieldin complex subunit 2)
- Ccne2 (cyclin E2)
- Xrn1 (5'-3' exoribonuclease 1)
- Spdya (speedy/RINGO cell cycle regulator family, member A)
- Tnks2 (tankyrase, TRF1-interacting ankyrin-related ADP-ribose polymerase 2)
- Rif1 (replication timing regulatory factor 1)
- Tep1 (telomerase associated protein 1)
- Ino80c (INO80 complex subunit C)
- Rpa2 (replication protein A2)
- Terf2 (telomeric repeat binding factor 2)
- Mcrs1 (microspherule protein 1)
- Shld3 (shieldin complex subunit 3)
- Xrcc3 (X-ray repair complementing 3)
- Actl6a (actin-like 6A)
- Dsp (desmoplakin)
- Hus1b (HUS1 checkpoint clamp component B)
- Fbxo4 (F-box protein 4)
- Brca2 (breast cancer 2, early onset)
- Dclre1c (DNA cross-link repair 1C)
- Zbtb48 (zinc finger and BTB domain containing 48)
- Zfp365 (zinc finger protein 365)
- Smc6 (structural maintenance of chromosomes 6)
- Actr8 (ARP8 actin-related protein 8)
- Rad50 (RAD50 double strand break repair protein)
- Wrap53 (WD repeat containing, antisense to Trp53)
- Zscan4c (zinc finger and SCAN domain containing 4C)
- Rad52 (RAD52 homolog, DNA repair protein)
- Tinf2 (Terf1 (TRF1)-interacting nuclear factor 2)
- Zscan4d (zinc finger and SCAN domain containing 4D)
- Wrn (Werner syndrome RecQ like helicase)
- Gar1 (GAR1 ribonucleoprotein)
- Hus1 (HUS1 checkpoint clamp component)
- Ruvbl1 (RuvB-like AAA ATPase 1)
- Ctc1 (CTS telomere maintenance complex component 1)
- Blm (Bloom syndrome, RecQ like helicase)
- Pot1b (protection of telomeres 1B)
- Nhp2 (NHP2 ribonucleoprotein)
- Prkdc (protein kinase, DNA activated, catalytic polypeptide)
- Upf1 (UPF1 RNA helicase and ATPase)
- Ptges3 (prostaglandin E synthase 3)
- Ruvbl2 (RuvB-like AAA ATPase 2)
- Apex1 (apurinic/apyrimidinic endonuclease 1)
- Slx4 (SLX4 structure-specific endonuclease subunit)
- Mus81 (MUS81 structure-specific endonuclease subunit)
- Nsmce2 (NSE2/MMS21 homolog, SMC5-SMC6 complex SUMO ligase)
- Ino80 (INO80 complex subunit)
- Acd (adrenocortical dysplasia)
- Xrcc5 (X-ray repair complementing 5)
- Ppp1ca (protein phosphatase 1 catalytic subunit alpha)
- Hmbox1 (homeobox containing 1)
- Ccne1 (cyclin E1)
- Eme2 (essential meiotic structure-specific endonuclease subunit 2)
- Hnrnpa2b1 (heterogeneous nuclear ribonucleoprotein A2/B1)
- Terf1 (telomeric repeat binding factor 1)
- Ino80b (INO80 complex subunit B)
- Pot1a (protection of telomeres 1A)
- Rpa1 (replication protein A1)
- Actr5 (ARP5 actin-related protein 5)
- Pif1 (PIF1 5'-to-3' DNA helicase)
- Nbn (nibrin)
- Mre11a (MRE11A homolog A, double strand break repair nuclease)
- Stn1 (STN1, CST complex subunit)
- Tert (telomerase reverse transcriptase)
- Ino80d (INO80 complex subunit D)
- LTO1 (ABCE maturation factor)
- Pcna (proliferating cell nuclear antigen)
- Smc5 (structural maintenance of chromosomes 5)
- Nfrkb (nuclear factor related to kappa B binding protein)
- Uchl5 (ubiquitin carboxyl-terminal esterase L5)
- Tfpt (TCF3 (E2A) fusion partner)
- Rtel1 (regulator of telomere elongation helicase 1)
- Rad51d (RAD51 paralog D)
- Xrcc6 (X-ray repair cross complementing 6)
- Cdk2 (cyclin dependent kinase 2)
- Zfp827 (zinc finger protein 827)
- Lrrc34 (leucine rich repeat containing 34)
- Yy1 (YY1 transcription factor)
- Dkc1 (dyskeratosis congenita 1, dyskerin)
- Hspa1a (heat shock protein family A (Hsp70) member 1A)
- Dna2 (DNA replication helicase/nuclease 2)
- Rad51c (RAD51 paralog C)
- Terf2ip (telomeric repeat binding factor 2, interacting protein)
- Csprs (component of Sp100-rs)
- Terc (telomerase RNA component)
- Ercc4 (excision repair cross-complementing rodent repair deficiency, complementation group 4)
- Atr (ataxia telangiectasia and Rad3 related)
- Recql4 (RecQ protein-like 4)
- Mad2l2 (MAD2 mitotic arrest deficient-like 2)
- Atm (ataxia telangiectasia mutated)
- Shld1 (shieldin complex subunit 1)
- Ercc1 (excision repair cross-complementing rodent repair deficiency, complementation group 1)
- Pou5f1 (POU domain, class 5, transcription factor 1)
- Parp3 (poly (ADP-ribose) polymerase family, member 3)
- Slx1b (structure-specific endonuclease subunit SLX1B)
- Sp100 (nuclear antigen Sp100)
- Nhej1 (non-homologous end joining factor 1)
- Nop10 (NOP10 ribonucleoprotein)
- Dclre1b (DNA cross-link repair 1B)
- Pinx1 (PIN2/TERF1 interacting, telomerase inhibitor 1)
- Parp1 (poly (ADP-ribose) polymerase family, member 1)

Identifier: GO:0032200
Synonyms: chromosome organization, telomeric; organization of chromosome, telomeric region; telomere organisation
Parent terms: is a chromosome organization
Child terms with annotated genes: telomere maintenance (102); telomere assembly (5); telomere-telomerase complex assembly (1)
